Organism: Homo sapiens
Source: GenCC gene-disease validity submissions

Genes (1):
- LBR (lamin B receptor): moderate (autosomal dominant, Ambry Genetics); strong (autosomal dominant, Labcorp Genetics (formerly Invitae)) PMID:12118250 PMID:18382993

Disease: Pelger-Huet anomaly
Identifier: MONDO:0008214
